GO term: contractile ring
Species: Canis lupus familiaris
Database: Gene Ontology annotations
Description: A cytoskeletal structure composed of filamentous protein that forms beneath the membrane of many cells or organelles, in the plane of cell or organelle division. Ring contraction is associated with centripetal growth of the membrane that divides the cytoplasm of the two daughter cells or organelles.
Identifier: GO:0070938
Parent terms: is a cellular anatomical structure
Child terms with annotated genes: actomyosin contractile ring (4)
Aspect: cellular component
Evidence codes: IBA biological aspect of ancestor; IEA electronic annotation

Genes annotated directly (5):
- ALKBH4 (alkB homolog 4, lysine demethylase): is active in, IBA | located in, IEA
- DAG1 (dystroglycan 1): located in, IEA
- PDXP (pyridoxal phosphatase): colocalizes with, IEA
- KIF20B (kinesin family member 20B): located in, IEA
- PRC1 (protein regulator of cytokinesis 1): located in, IEA

Further genes annotated to more specific terms (4):
- ANLN (anillin, actin binding protein)
- MYH2 (myosin heavy chain 2)
- MYH9 (myosin heavy chain 9)
- RTKN (rhotekin)
